ZNF776 (zinc finger protein 776)
Homo sapiens, ChEA3 tissue library, fibroblast

Content: genes co-expressed with the factor in samples of this tissue

Co-expressed genes (300):
BIRC6, MATR3, HERC1, KIF5C, CEP85L, NRSN1, ZBTB37, SBF2, AEN, UBR5, MYT1L, CLASP2, TTBK1, KIDINS220, DUSP26, RLIM, FOXK1, SF3B1, CSRNP3, MGA, DCLK1, XPR1, KIF1B, CRY2, MED13,
KRTAP5-2, CAMK4, BLOC1S6, APC, DICER1, RANBP2, DLX1, NCAM2, TMEM45A, TET2, BLTP1, GPRIN3, ZNF609, FAT3, AC012078.2, TBC1D8B, SCAMP5, PPM1L, SNAP25, DUSP8, R3HDM2P1, BCL2L1, RBM15, LMTK2, RLF,
CLCN4, HAPSTR1, KPNA5, CYFIP2, CHD8, CNTN1, WDFY3, DLX2, MIPOL1, SCAF8, NBEA, RALGAPA1, FBXW7, KDM5B, RUFY3, RGPD5, SYNE1, DST, CLTC, DDX6, SLC23A2, SECISBP2L, RIMBP2, NCOA1, KIF1A,
AVL9, GRM5, RARB, SPG11, MORC4, CELF1, DOCK3, CAND1, PIK3R1, ADGRB3, NEDD4, ZNF274, KIAA1328, PCDHAC1, NOPCHAP1, IGF1, ZNF91, TAOK1, PEG10, KMT2A, TMOD2, SPTBN1, BRSK1, LRP1B, MTCL3,
ZDBF2, ZC3H6, GTPBP1, HSPA4L, FTO, SNAP91, BRINP1, PHF3, MAP3K10, COL25A1, FRK, ANKRD17, NUFIP2, LRBA, STMN4, FEM1B, BRWD1, SFPQ, RC3H2, FBXO21, ATRNL1, PCSK1N, NAP1L2, HECTD1, KMT2C,
FAM241A, ROBO1, TCF20, RMND5A, TRIM9, BRD2, SYT1, LNPEP, HLF, CTNNB1, RRM2B, NSD1, YTHDC1, ITM2A, HECTD4, LMTK3, KLHL11, SLC8A3, SLC4A10, AFF4, UBC, RSRC2, RGPD8, RRAGD, PODXL2,
SRGAP3, DYRK1A, NRXN2, SEPTIN3, KALRN, RBM39, GOLGA2P7, SYP, GRIA2, REV3L, DTX3, HNRNPC, LRIG2, RPAP2, KBTBD11, TRIL, THSD7A, OLFM3, ZFR, EFNA3, DDX17, VPS13D, CCNL2P1, AKAP8L, WAC,
GIGYF2, MYCBP2, MTOR, HELZ, EGF, ABCD2, ADGRL1, ZNF329, BRAF, ATP8A1, MIER3, ALMS1, SMG1, CPNE4, PUM1, BRINP3, SLC7A14, ITPR1, ASTN2, NCAM1, SCRT1, TCEAL2, CEP350, ZNF844, APBB1,
PCLO, DDX24, ASH1L, PLCG2, ARFGEF1, ADGRB2, CHD2, SCD5, CDS2, EXOC4, SLAIN1, PANK3, CPE, BRINP2, UTRN, SUSD4, RORA, ARHGEF12, MGAT4C, VPS41, CHST11, OGA, SMG1P1, CHD6, SMCR8,
CLASP1, NBAS, MIA3, RALGAPB, AMBRA1, TNKS, RBM12B, SOD2, ATF7IP, ZNF24, USP32, FAM171A2, ADAM22, KIAA0513, ATP2B3, DIP2B, FBXL5, ENHO, SACS, ADCY1, MRPS30, DDHD1, PLCXD2, ZMYM2, SPTAN1,
VPS13C, ALS2, TLK2, CACNA1I, RABEP1, PCNX1, GRK3, IGFBP2, NLK, MAP2, NF1, FBXL21P, PRSS12, SESN3, PPM1D, DLG2, ANK2, PSD, FAT1, PPARGC1A, ASTN1, CA11, ZFAT, YOD1, INTU,
NDUFS1, DYRK2, HS6ST3, FRYL, DCLK2, PCM1, SLC22A17, SP4, CYSLTR1, ARHGAP5, TRA2B, DNM1P51, PNOC, NSG2, IFRD1, HIVEP2, LRRC4B, PPEF2, GPATCH2L, UBR1, ZNF264, UVRAG, ATP6V0A1, FOXO6, MAPKAPK5
